Organism: Canis lupus familiaris
Source: Gene Ontology annotations
Aspect: biological process
Evidence codes: IBA biological aspect of ancestor; IEA electronic annotation

Genes annotated directly (1):
- TIGIT (T cell immunoreceptor with Ig and ITIM domains): involved in, IBA; IEA

Genes annotated directly: involved in, IEA (6):
ARRB2 CMKLR1 MEFV PIBF1 SLAMF1 THBS1

GO term: negative regulation of interleukin-12 production
Any process that stops, prevents, or reduces the frequency, rate, or extent of interleukin-12 production.
Identifier: GO:0032695
Synonyms: down regulation of interleukin-12 production; down-regulation of interleukin-12 production; downregulation of interleukin-12 production; negative regulation of IL-12 production
Parent terms: is a negative regulation of cytokine production; is a regulation of interleukin-12 production
Regulates: negatively regulates interleukin-12 production
